Kinase: PDGFRB (platelet derived growth factor receptor beta)
Organism: Homo sapiens
Source: KEA3, PhosphoSitePlus 2021 library
Content: substrates from PhosphoSitePlus

Substrates (11):
MUC1, FYN, TNK2, PLCG1, SRC, ETV6, PDGFRB, PTK2, PDGFRA, ABL2, THOC5
